microRNA set: GO0048937 lateral line nerve glial cell development
Species: Homo sapiens
Database: miEAA, miRWalk GO mature

microRNAs (5):
hsa-miR-335-5p, hsa-miR-215-5p, hsa-miR-30a-5p, hsa-miR-26b-5p, hsa-let-7e-5p
